decreased circulating interleukin-10 level
Mus musculus, Mouse Genome Informatics, Mammalian Phenotype annotations of single-gene genotypes

reduction in the amount in the blood of a cytokine produced by a variety of cell types, including T-cells, monocytes, dendritic cells and epithelial cells that exerts a variety of effects on immunoregulation and inflammation

Identifier: MP:0008594
Synonyms: decreased circulating CSIF-10 level; decreased circulating cytokine synthesis inhibitory factor level; decreased circulating IL-10 level; decreased circulating IL10 level; reduced circulating CSIF-10 level; reduced circulating cytokine synthesis inhibitory factor level
Parent terms: is a abnormal circulating interleukin-10 level; is a decreased circulating interleukin level

Genes whose perturbation gives this phenotype (10):
- Adamdec1 (ADAM-like, decysin 1): Adamdec1<tm1Dgen>/Adamdec1<tm1Dgen> PMID:27226416
- Cd19 (CD19 antigen): Cd19<tm1Tft>/Cd19<tm1Tft> PMID:18467694
- Cybb (cytochrome b-245, beta polypeptide): Cybb<tm1Din>/Cybb<tm1Din> PMID:27096368
- Hdac6 (histone deacetylase 6): Hdac6<tm1.1Pmt>/Hdac6<tm1.1Pmt> PMID:24747960
- Il10 (interleukin 10): Il10<tm1.1Roer>/Il10<tm1.1Roer> PMID:19620304
- Ldlr (low density lipoprotein receptor): Ldlr<tm1Her>/Ldlr<tm1Her> PMID:17478727
- Mmp9 (matrix metallopeptidase 9): Mmp9<tm1Tvu>/Mmp9<tm1Tvu> PMID:10359808
- Myd88 (myeloid differentiation primary response gene 88): Myd88<tm1Hlz>/Myd88<tm1Hlz> PMID:22586041
- Rubcn (RUN domain and cysteine-rich domain containing, Beclin 1-interacting protein): Rubcn<em1Dgre>/Rubcn<em1Dgre> PMID:27096368
- Timd4 (T cell immunoglobulin and mucin domain containing 4): Timd4<tm1Kuch>/Timd4<tm1Kuch> PMID:27096368
